Organism: Homo sapiens
Source: miEAA, NPInter mature

microRNAs (56):
- hsa-miR-4328
- hsa-miR-30e-3p
- hsa-miR-542-3p
- hsa-miR-381-3p
- hsa-miR-300
- hsa-miR-199a-3p
- hsa-miR-365b-3p
- hsa-miR-649
- hsa-miR-665
- hsa-miR-194-5p
- hsa-miR-4276
- hsa-miR-3121-3p
- hsa-miR-410-3p
- hsa-miR-4282
- hsa-miR-33a-3p
- hsa-miR-181d-5p
- hsa-miR-448
- hsa-miR-20a-3p
- hsa-miR-205-3p
- hsa-miR-200b-3p
- hsa-miR-1972
- hsa-miR-3129-5p
- hsa-miR-9-5p
- hsa-miR-32-3p
- hsa-miR-570-3p
- hsa-miR-568
- hsa-miR-3065-3p
- hsa-miR-155-3p
- hsa-miR-19b-1-5p
- hsa-miR-590-3p
- hsa-miR-1257
- hsa-miR-655-3p
- hsa-miR-181b-5p
- hsa-miR-520d-3p
- hsa-miR-4269
- hsa-miR-3120-3p
- hsa-miR-582-3p
- hsa-miR-132-3p
- hsa-miR-429
- hsa-miR-1283
- hsa-miR-524-3p
- hsa-miR-365a-3p
- hsa-miR-451a
- hsa-miR-212-3p
- hsa-miR-199b-3p
- hsa-miR-586
- hsa-miR-493-3p
- hsa-miR-606
- hsa-miR-19a-3p
- hsa-miR-105-3p
- hsa-miR-513a-3p
- hsa-miR-921
- hsa-miR-548c-3p
- hsa-miR-539-5p
- hsa-miR-223-3p
- hsa-miR-3163

microRNA set: SERPINE2
